# CDP-diacylglycerol-glycerol-3-phosphate 3-phosphatidyltransferase activity

Organism: Escherichia coli K-12
Source: Gene Ontology annotations
Aspect: molecular function
Evidence codes: IDA direct assay; IEA electronic annotation

Catalysis of the reaction: sn-glycerol 3-phosphate + CDP-diacylglycerol = 3-(3-sn-phosphatidyl)-sn-glycerol 1-phosphate + CMP + H+.

Genes annotated directly (2):
- pgsA (CDP-diacylglycerol--glycerol-3-phosphate 3-phosphatidyltransferase): enables, IDA PMID:3003065; IEA
- pssA (phosphatidylserine synthase): enables, IEA

Identifier: GO:0008444
Parent terms: is a CDP-alcohol phosphatidyltransferase activity
